Organism: Homo sapiens
Source: miEAA, GO Annotations indirect mature

microRNAs (40):
hsa-miR-1229-5p hsa-miR-125b-5p hsa-miR-133a-3p hsa-miR-143-3p hsa-miR-193b-3p hsa-miR-197-5p hsa-miR-19a-3p hsa-miR-19b-3p hsa-miR-26b-5p hsa-miR-3115 hsa-miR-3132 hsa-miR-328-5p hsa-miR-3934-3p hsa-miR-3936 hsa-miR-412-3p hsa-miR-423-5p hsa-miR-4281 hsa-miR-4426 hsa-miR-4647 hsa-miR-4662b hsa-miR-4666b hsa-miR-4671-5p hsa-miR-486-3p hsa-miR-5197-3p hsa-miR-5586-3p
hsa-miR-6732-5p hsa-miR-6747-5p hsa-miR-6752-5p hsa-miR-6754-3p hsa-miR-6772-5p hsa-miR-6795-5p hsa-miR-6837-3p hsa-miR-6842-5p hsa-miR-6885-5p hsa-miR-6887-5p hsa-miR-7109-5p hsa-miR-7110-5p hsa-miR-7161-3p hsa-miR-759 hsa-miR-98-5p

microRNA set: Bcl3/NF-kappaB2 complex (GO:0033257)
